microRNA set: GO0016813 hydrolase activity acting on carbon nitrogen but not peptide bonds in linear amidines
Species: Mus musculus
Database: miEAA, miRWalk GO mature

microRNAs (7):
- mmu-miR-190a-5p
- mmu-miR-758-3p
- mmu-miR-29b-1-5p
- mmu-miR-382-3p
- mmu-miR-7b-5p
- mmu-miR-676-3p
- mmu-miR-669b-5p
